Organism: Mus musculus
Source: miEAA, miRPathDB GO Biological process mature

microRNAs (19):
mmu-miR-1960, mmu-miR-369-5p, mmu-miR-1191b-3p, mmu-miR-7650-3p, mmu-miR-378b, mmu-miR-466b-5p, mmu-miR-206-3p, mmu-miR-151-5p, mmu-miR-151-3p, mmu-miR-3074-1-3p, mmu-miR-133b-3p, mmu-miR-466c-5p, mmu-miR-3080-3p, mmu-miR-130b-3p, mmu-miR-331-3p, mmu-miR-1224-5p, mmu-miR-463-3p, mmu-miR-1a-3p, mmu-miR-466o-5p

microRNA set: response to stimulus
